Organism: Homo sapiens
Source: Rat Genome Database Pathway Ontology annotations
Evidence codes: IEA electronic annotation

Genes annotated directly: IEA from KEGG (41):
KIR2DL1, HLA-B, CD80, HLA-DRB3, HLA-DQB1, HLA-C, KLRC1, GZMB, IL1A, HLA-DOB, HLA-DPA1, HLA-DQA2, FAS, HLA-DMA, KIR3DL2, HLA-DRA, HLA-DMB, IL6, IL2, HLA-DRB5, HLA-A, HLA-DRB1, TNF, FASLG, PRF1,
IFNG, HLA-DRB4, KIR2DL2, HLA-E, HLA-DPB1, KIR2DL5A, KIR3DL1, KIR2DL3, CD28, HLA-DQA1, HLA-DOA, KLRD1, HLA-G, IL1B, CD86, HLA-F

Pathway: graft-versus-host disease pathway
Graft-versus-host disease (GVHD) is a complication following transplantation of cells, tissues or organs from a genetically non-identical donor in which the donor T cells attack the host cells. Several pro-inflammatory pathways are activated as a result of damage in the host tissue induced by the procedure. GVHD is commonly associated with stem cell or bone marrow transplant.
Identifier: PW:0001026
Synonyms: GVHD pathway
Parent terms: is a immune system disease pathway
